# positive regulation of extrinsic apoptotic signaling pathway in absence of ligand (GO:2001241)

Organism: Mus musculus
Source: miEAA, GO Annotations indirect mature

microRNAs (48):
- mmu-miR-103-3p
- mmu-miR-1192
- mmu-miR-1199-5p
- mmu-miR-124-3p
- mmu-miR-125a-5p
- mmu-miR-125b-5p
- mmu-miR-1264-3p
- mmu-miR-128-3p
- mmu-miR-137-3p
- mmu-miR-141-3p
- mmu-miR-145a-5p
- mmu-miR-149-5p
- mmu-miR-150-5p
- mmu-miR-151-3p
- mmu-miR-15a-5p
- mmu-miR-17-5p
- mmu-miR-199a-5p
- mmu-miR-1b-5p
- mmu-miR-200a-3p
- mmu-miR-2136
- mmu-miR-223-3p
- mmu-miR-23a-3p
- mmu-miR-23b-3p
- mmu-miR-24-3p
- mmu-miR-27a-3p
- mmu-miR-27b-3p
- mmu-miR-301b-3p
- mmu-miR-30a-5p
- mmu-miR-31-5p
- mmu-miR-335-3p
- mmu-miR-344d-3p
- mmu-miR-344e-3p
- mmu-miR-34b-5p
- mmu-miR-410-3p
- mmu-miR-466d-5p
- mmu-miR-466i-5p
- mmu-miR-466k
- mmu-miR-466l-5p
- mmu-miR-466q
- mmu-miR-495-3p
- mmu-miR-503-5p
- mmu-miR-5046
- mmu-miR-5127
- mmu-miR-541-5p
- mmu-miR-703
- mmu-miR-758-3p
- mmu-miR-875-3p
- mmu-miR-9-5p
